Organism: Homo sapiens
Source: ChEA3 tissue library, lung
Content: genes co-expressed with the factor in samples of this tissue

Co-expressed genes (300):
G2E3, TBCC, SIKE1, ZNF417, ZNF649, ZNF92, LRIF1, ZNF614, ZNF845, ABCA11P, ZNF776, ZZZ3, UBR7, ZNF304, KLHL11, ZNF256, ZNF805, ZNF699, ZFP1, TTC9C, NFXL1, ZNF286A, ZNF544, XRCC5, ZNF627,
ZNF416, WDR53, ABHD10, POLR2B, ZNF518B, BUB3, TRMT10C, ZNF418, CEP97, DBF4, CENPE, WDCP, HNRNPC, POLR3C, YME1L1, RBM4B, VTA1, MMADHC, CBLL1, ZBTB33, HSP90AB2P, MSANTD4, ZNF654, ZNF227, GPHRA,
KARS1, PGM2, NUP54, ZNF547, KDM5B, SEC24B, SDAD1, ZNF132, ARK2N, ZKSCAN4, RP11-366M4.11, PPP2CA, ALKBH1, ZNF510, FAM220A, CDC73, SMG8, SEPTIN7P7, TIGD7, RPL5P22, ZNF669, DDX49, MPHOSPH10, NCBP1, PSPC1,
BORA, CDK6, FUBP1, ZSCAN9, RANBP6, COIL, EIF2S1, DRG1, RIOK1, TGDS, SMARCC1, NMT2, RPL5P4, SNW1, FASTKD3, RNF4, NIFK, PSMD5, ZNF468, GPATCH4, ATP5PB, BTBD10, RPS5, ZNF551, CEBPZ,
CHTOP, PARP16, SEC61A2, RMP64, TDP1, FASTKD2, UBA6, CRNKL1, DNAJA2, KLF12, C3orf38, EEF1A1P13, RPL18AP15, EIF3D, ZNF174, AL109923.1, DARS1, TTF2, RPL5P5, TARS1, ZNF606, HBS1L, COPB2, MAP7D3, USP30,
OBI1, CDC23, MTRNR2L6, MRPL44, CSE1L, ZBTB39, SFXN1, ZNF830, ACTL6A, DUSP8P5, PRPF40A, RBM12, ZNF560, SENP1, TADA1, ZNF600, ZNF821, NOC3L, CTB-47B11.1, BAG5, HMGB1P5, LUZP1, MKRN2, ZNF253, GPS2,
ZNF644, ZNF14, INTS7, MARS2, ZNF749, ZNF443, CBX3P9, HMGB1P20, ABCE1, RP11-552F3.12, RPS19P3, ZFR, ZNF625-ZNF20, ZNF410, CCT6A, BTF3P4, SPRTN, CKS1BP3, FAM86JP, G3BP1, TSN, SIX4, CIAO1, EIF3I, SAMTOR,
YWHAQ, ZNF525, KNSTRN, SRPRB, LCORL, ACTR8, POLR3F, EIF3G, NAA15, DDI2, MYL6B, NRAS, SCFD1, ZNF300, SPIN4, ZBED8L, DAXX, CENPL, GTF3A, RSL1D1, DNAJC25, CNOT7, ZNF44, CCDC117, TAF1A,
APMAP, RNF25, ALKBH8, HUS1, ZNF197, ZNF602P, ZNF138, NOL11, ZNF543, BTF3L4, ZNF670, MED6, RECQL, CDK7, CCNQ, PJA1, NUP88, RP11-172F4.2, DNAAF2, CKAP2, RPL23P2, TOPORS, E2F8, B4GALT2, RLF,
INTS13, STIP1, ZBTB9, ELOF1, LDHA, POMK, ULBP3, SF3B3, ZNF398, RP11-598P20.3, NIF3L1, TIGD2, KIF15, ZNF671, SCRN1, RAN, KDM1A, EXOSC7, DCAF1, ECD, ZNF732, RP11-700P18.2, NAA30, DDX10, PLEKHA8,
XRN2, RAB3GAP2, RPL5, MYNN, MIS12, TRIM27, LRR1, RP11-65E22.2, MTRNR2L8, TET1, RLIM, ZNF280C, BLOC1S5-TXNDC5, RFC1, TRAF6, RTCB, DCAF13, PTDSS1, MRPS30, SUPV3L1, ANAPC1P1, GRK6P1, TYW1, HSPE1-MOB4, SLC9B2,
ZNF420, GPN1, RNF2, PFN1P1, ULBP2, ZW10, OLA1, RRP1B, ZNF28, DENR, AC104306.1, ZNF730, FBXO5, GML, RP11-90H3.2, CDC7, NFYA, XRCC6, HMGB1P11, BBX, FAM169A, RP11-345J4.5, POLR1B, CCDC174, ANLN

Transcription factor: ZNF134 (zinc finger protein 134)
